GO term: Gly-tRNA(Ala) deacylase activity
Species: Arabidopsis thaliana
Database: Gene Ontology annotations
Description: Catalysis of the reaction: glycyl-tRNA(Ala) + H2O = tRNA(Ala) + glycine + H+.
Identifier: GO:0106026
Parent terms: is a aminoacyl-tRNA deacylase activity
Aspect: molecular function
Evidence codes: IEA electronic annotation

Genes annotated directly (1):
- GEK1 (D-aminoacyl-tRNA deacylase): enables, IEA
